# arrested axis elongation

Organism: Xenopus tropicalis
Source: Xenbase phenotype annotations

Arrested axis elongation.

Genes whose perturbation gives this phenotype (2):
- rbl2 (retinoblastoma-like 2): morpholino injection PMID:17112317
- trmt61a (tRNA methyltransferase 61A): morpholino injection PMID:17112317

Identifier: XPO:0103771
Synonyms: axis elongation arrest; failed axis elongation; failure to complete axis elongation; incomplete axis elongation
